# myosin complex (GO:0016459)

Organism: Homo sapiens
Source: miEAA, GO Annotations indirect mature

microRNAs (57):
- hsa-let-7b-5p
- hsa-miR-106a-5p
- hsa-miR-106b-3p
- hsa-miR-106b-5p
- hsa-miR-125b-5p
- hsa-miR-155-5p
- hsa-miR-17-5p
- hsa-miR-1910-5p
- hsa-miR-1914-5p
- hsa-miR-193b-3p
- hsa-miR-197-3p
- hsa-miR-200a-3p
- hsa-miR-20a-5p
- hsa-miR-20b-5p
- hsa-miR-218-5p
- hsa-miR-221-3p
- hsa-miR-222-3p
- hsa-miR-2355-3p
- hsa-miR-23a-3p
- hsa-miR-26a-5p
- hsa-miR-302a-3p
- hsa-miR-302b-3p
- hsa-miR-302c-3p
- hsa-miR-302d-3p
- hsa-miR-302e
- hsa-miR-30b-5p
- hsa-miR-31-5p
- hsa-miR-3133
- hsa-miR-32-5p
- hsa-miR-320a-3p
- hsa-miR-34c-5p
- hsa-miR-372-3p
- hsa-miR-373-3p
- hsa-miR-4695-3p
- hsa-miR-499a-3p
- hsa-miR-499b-3p
- hsa-miR-505-3p
- hsa-miR-519d-3p
- hsa-miR-520a-3p
- hsa-miR-520b-3p
- hsa-miR-520c-3p
- hsa-miR-520d-3p
- hsa-miR-520e-3p
- hsa-miR-520f-3p
- hsa-miR-526b-3p
- hsa-miR-548az-5p
- hsa-miR-548b-3p
- hsa-miR-548t-5p
- hsa-miR-602
- hsa-miR-615-3p
- hsa-miR-636
- hsa-miR-676-3p
- hsa-miR-8485
- hsa-miR-92a-3p
- hsa-miR-92b-3p
- hsa-miR-93-5p
- hsa-miR-99a-5p
